BMPR1B (bone morphogenetic protein receptor type 1B)
Homo sapiens, KEA3, PhosphoSitePlus 2021 library

Content: substrates from PhosphoSitePlus

Substrates (2):
- SMAD1 (SMAD family member 1)
- SMAD2 (SMAD family member 2)
